# telomere maintenance (GO:0000723)

Organism: Caenorhabditis elegans
Source: WormEnrichr library GO Biological Process AutoRIF Predicted zscore
Set type: genes predicted for the term from their co-expression with genes already linked to it

Genes (200):
aap-1, air-1, aka-1, alg-5, apc-1, ari-1.4, asfl-1, B0261.7, bath-15, bath-2, bath-29, bath-30, bath-42, brf-1, C08F8.3, C08H9.16, C13G5.2, C16C8.12, C16C8.16, C16C8.4, C27D8.4, C49F5.6, C50B6.3, C50E3.5, ccch-3,
cdc-25.1, cdc-7, cdk-1, cep-1, cfp-1, cmt-1, cpb-3, cpna-3, ctf-4, cyb-2.1, cyb-2.2, D1007.8, D2030.8, daf-18, deps-1, dnj-5, dom-3, drsh-1, dsb-2, dscc-1, dut-1, dvc-1, eco-1, efl-1, egg-3,
ekl-5, eri-1, F07H5.10, F14D7.2, F14H3.5, F18A1.7, F23D12.2, F26A1.1, F26G1.1, F40F8.11, F41G3.6, F46B6.5, F48A11.4, F55A11.4, fbxa-170, fbxa-206, fem-3, fsn-1, gei-14, gld-3, gldr-2, glp-1, gon-14, gon-4, gpd-1,
gras-1, H04D03.2, H31G24.3, hal-2, har-2, hira-1, hop-1, hpr-17, hrpk-2, hsr-9, ifet-1, ima-1, ints-7, inx-14, inx-22, isw-1, K07A1.17, K09E3.7, klc-1, lag-1, lex-1, lin-54, lotr-1, marc-3, mbtr-1,
mcm-10, meg-1, meg-2, meg-3, meg-4, mes-4, mex-5, mex-6, mina-1, mip-1, mip-2, mop-25.3, mre-11, mys-1, nasp-2, nos-1, npp-10, npp-19, npp-22, npp-23, nprl-3, nyn-2, oma-2, oops-1, orc-1,
orc-4, pash-1, pgap-1, pgs-1, picc-1, pig-1, plk-1, pos-1, psf-3, puf-6, R05G9.3, R05H10.3, R119.1, rad-54.L, rbbp-5, rcor-1, rde-3, rmh-1, rpap-2, rpb-3, scc-1, set-24, sgo-1, skr-17, slfl-3,
smc-5, smc-6, sna-2, snpc-1.2, snpc-4, spn-4, supr-1, swah-1, T09B9.1, T12G3.6, T22D1.5, T24D1.2, taf-11.3, taf-8, tbc-2, tbp-1, tcab-1, tdpt-1, tim-1, trcs-1, trcs-2, tsp-12, usip-1, usp-46, vps-39,
W02D9.4, W03C9.2, W05F2.6, W06B4.1, wago-1, wee-1.3, Y106G6H.6, Y119C1A.1, Y14H12B.2, Y24F12A.1, Y42H9B.3, Y43E12A.3, Y50D4C.6, Y52E8A.2, Y54G2A.12, ythc-2, ZC53.1, zen-4, zif-1, zipt-7.1, ZK616.5, ZK973.1, ztf-1, ztf-8, zyg-11
